increased protein phosphorylation during cellular response to salt stress
Schizosaccharomyces pombe, PomBase single-locus phenotype annotations

A cellular process phenotype observed in the vegetative growth phase of the life cycle in which the phosphorylation of one or more specific proteins, or of specific protein sites, occurs to a greater extent than normal during a cellular response to salt stress.

Identifier: FYPO:0007526
Synonyms: increased protein phosphorylation during cellular response to salt stress during vegetative growth
Parent terms: is a increased protein phosphorylation during vegetative growth

Genes whose perturbation gives this phenotype (7):
- tor1 (TORC2 serine/threonine protein kinase Tor1): tor1delta (deletion, Western blot assay) PMID:39540318
- stt4 (1-phosphatidylinositol 4-kinase Stt4): stt4+ (wild_type, Ectopic, Western blot assay) PMID:39540318
- its3 (1-phosphatidylinositol-4-phosphate 5-kinase): its3+ (wild_type, Ectopic, Western blot assay) PMID:39540318
- cyr1 (adenylate cyclase): cyr1delta (deletion, Western blot assay) PMID:38598031
- pmp1 (dual-specificity MAP kinase phosphatase Pmp1): pmp1delta (deletion, Western blot assay) PMID:39540318
- ppb1 (calcium-dependent serine/threonine protein phosphatase calcineurin catalytic subunit Ppb1): ppb1delta (deletion, Western blot assay) PMID:39540318
- rgf1 (RhoGEF family guanine nucleotide exchange factor Rgf1): rgf1delta (deletion, Western blot assay) PMID:19037094
